Organism: Homo sapiens
Source: Enrichr library Rummagene signatures
Set type: gene sets mined from supplementary tables of open-access papers
Resource: https://rummagene.com/

Labelled down (13):
ASIC1, BPI, CNTNAP1, DCHS1, ELANE, FUT4, HSPG2, HTRA3, IGSF9B, PXDN, RAB44, RAP1GAP, SLC12A1

Gene set: PMC9473489-CTM2-12-e990-s010.xlsx-five Down DEGs list-Unnamed 15
Study: PMC9473489
